clr
Homo sapiens, Harmonizome dataset GeneRIF Biological Term Annotations

Set type: biological term
Association: gene-biological term associations from literature-supported statements describing functions of genes
Measurement: association by literature curation

Genes (7):
ADM BDKRB1 CALCRL RAMP1 RAMP2 RAMP3 SCTR
